# tra-1 (Sex-determining transformer protein 1)

Organism: Caenorhabditis elegans
Source: ChIP-Atlas target genes
Method: ChIP-seq peaks within 1 kb of the transcription start site, averaged over public experiments; at most 1,000 genes are listed

Genes ranked by mean peak score (1000):
ZK1248.17, H41C03.3, egg-5, ins-13, tim-1, Y75B8A.23, nlp-4, F59C6.18, rpl-11.2, pcyt-2.1, T08G5.3, eif-2Bgamma, W06D4.3, hmg-6, cmtr-1, cpz-1, hsp-12.3, F38E11.9, pas-5, srz-97, clec-57, fbxa-83, snr-4, mab-3, xol-1,
C33A12.4, C33A12.3, Y57G11C.8, C01F6.14, xtr-2, col-63, snpc-1.3, C26H9A.3, trap-2, ile-2, myrf-2, syp-4, H27M09.5, hsp-16.21, hsp-16.20, F08G2.8, lep-2, egrh-2, F52D2.7, Y80D4G.2, fog-1, C55C3.8, spig-18, gpa-1, him-5,
mig-38, F40F11.3, Y62E10A.3, hsp-16.11, K11D2.4, his-42, F08G2.4, F56H6.2, meic-1, Y39A1A.10, F40G12.4, frm-5.2, clec-9, trf-2, sri-17, fbxb-98, C16C4.18, C09H10.5, vps-39, hsp-16.1, sptf-2, ltd-1, R05D7.3, mec-6, W04G5.8,
W04G5.16, F16G10.6, Y8A9A.2, unc-85, pin-2, fbxa-75, F58D5.5, cbp-1, jhdm-1, epn-1, Y51B9A.5, unc-31, ins-37, cey-1, srh-246, F09E5.8, clec-223, msp-65, oac-52, W03B1.5, best-8, ears-2, uncp-18, set-25, K08D8.1,
dyf-13, sri-16, F42C5.9, met-1, C43E11.12, W02D3.4, W02D3.13, sre-47, msp-57, ret-1, ntl-2.1, Y57G11C.5, myrf-1, zen-4, ugt-40, K10C3.4, F44E7.4, pqn-15, peli-1, nssp-25, epg-2, mab-10, npp-18, kola-4, adm-2,
elt-2, mrps-10, ccdc-47, F39E9.14, Y59A8B.24, epc-1, Y111B2A.12, T27E4.1, rps-28, Y41D4B.4, malt-1, ceh-38, acy-3, spe-48, spgt-1, drap-1, T13G4.4, tasp-1, rnf-113, K01G5.10, lin-42, K08D8.6, lin-28, F14H8.8, aex-5,
swsn-7, nmad-1, hach-1, sec-16A.2, sec-6, bmy-1, F09E5.11, fld-1, dnj-29, ndua-2, aps-2, nhr-23, T02E9.5, C24H10.2, etr-1, prel-3, str-52, srbc-20, W06F12.3, nduf-2.2, dlc-1, pole-3, Y18D10A.4, mdt-26, F53A2.9,
bkip-1, gldi-2, K03B8.14, K03B8.11, nhr-32, adh-1, mam-6, cdk-7, ZK112.4, atx-2, ecps-1, tub-2, Y71G12A.5, lit-1, T24B8.3, Y43F8B.10, ndrr-2, fzr-1, set-21, rpl-7A, grk-1, F19C6.2, fubl-3, cox-19, srh-70,
pot-3, ceh-99, abce-1, Y39E4B.10, tatn-1, pdi-2, mob-2, sup-17, mgrn-1, nos-3, Y53C12B.1, T10B10.4, gyf-1, gmeb-1, B0284.3, cal-5, unc-16, ift-43, fut-3, fce-2, F48F5.8, pfn-2, otub-1, C25D7.9, C25D7.10,
Y62H9A.7, F25B5.6, pkc-3, F37F2.2, unc-43, eat-17, gcl-1, Y48G10A.2, C18B12.4, gei-4, sre-1, B0495.9, F44E5.5, F44E5.4, exos-3, sys-1, rgs-6, her-1, kel-1, ubq-1, flcn-1, npp-8, rbr-2, haf-9, ucr-2.1,
lgl-1, mif-4, ipla-6, F35B12.10, nhr-35, clc-23, rnp-6, rde-10, klp-6, ceh-74, Y48G8AR.8, F13C5.2, scpl-3, asns-2, M01H9.3, pvf-1, marc-6, Y39A3CL.7, F48E8.2, F22D3.4, lis-1, T03F6.10, C30G4.4, rpl-14, F31A3.3,
puf-9, atat-2, nhr-95, Y20F4.4, usp-4, rab-5, nmat-2, F39G3.3, C17C3.2, C17C3.15, C17C3.13, set-20, josd-1, lido-7, hsp-60, Y22D7AL.10, K04C1.3, rpl-10a, Y71F9AL.9, acy-1, nssp-73, C24H11.2, C24H11.1, egas-1, col-42,
ftt-2, daf-19, madd-3, jmjd-2, abts-1, sek-4, jkk-1, zfh-2, cnnm-2, R04E5.9, mlcd-1, klp-13, kin-1, C17H11.4, cts-1, lact-3, snu-13, col-54, Y71A12B.12, gsa-1, clec-209, Y19D10A.8, F56A4.2, F56A4.10, dpy-4,
ZC334.12, nas-16, math-33, mask-1, erfa-3, R07E3.1, thk-1, rad-51, imp-2, enpl-1, cup-14, F26F2.7, ztf-9, adk-1, snrp-40.1, Y105C5A.15, F08G12.3, tbb-1, rib-2, wbp-4, F56G4.6, H17B01.2, col-89, Y47H10A.4, VB0393L.2,
T03D3.5, C15H9.4, K09H9.7, K09H9.1, F57B1.6, ztf-14, iff-2, F54C9.14, unc-73, bet-2, F48G7.4, R10E4.11, arf-6, Y116A8C.9, sre-44, M01D7.9, cpr-4, F37C4.8, F37C4.6, nhr-79, lin-17, Y53F4B.7, spk-1, rheb-1, B0464.9,
din-1, Y51F10.7, usp-39, sas-5, piit-1, nmat-1, chc-1, K08F11.1, col-181, egl-30, C53H9.4, cpf-2, tmem-132, Y19D10A.5, C01B4.8, bcat-1, anc-1, C06A6.2, hsp-3, C15H9.5, rsd-3, pgap-1, ncam-1, lin-14, ima-1,
dvc-1, Y116A8B.1, kin-19, hmg-1.2, F40E3.5, rpt-6, his-72, ubc-25, plrg-1, let-526, Y54E5A.5, fbp-1, dip-2, gldi-8, hlh-11, taf-10, lmp-1, lec-6, K03B4.2, cec-1, T02E1.2, nrsn-1, K11H12.8, F54F2.6, smg-8,
W04A8.1, K04B12.2, pab-2, ippk-1, acdh-3, K06A5.3, gda-1, rnf-121, lfi-1, K01A2.10, C16C10.4, fust-1, unc-94, ins-39, him-17, col-52, ash-2, nosr-1, acs-1, mig-15, col-129, Y17D7C.2, gcy-35, dnsn-1, C24H12.4,
snpc-3.4, rab-19, gcy-28, Y62E10A.23, Y62E10A.20, F46H5.2, klp-18, R13A5.7, D1053.4, pqn-39, pph-4.1, Y75B8A.31, F22E12.1, epg-6, ugtp-1, sma-2, mrpl-39, gly-7, epg-7, dlst-1, ccb-1, T22C1.11, spp-1, F42A9.11, sem-5,
dgk-2, C10G8.2, obr-1, pfn-1, ghi-1, ltah-1.2, wdr-31, miz-1, praf-3, nduf-7, unc-112, szy-2, suds-3, rpa-2, rmh-2, nfki-1, lon-2, idhb-1, egl-3, let-60, col-14, col-90, wwp-1, rps-4, Y43B11AR.3,
spds-1, hxk-2, cdk-9, nrfl-1, cav-2, micu-3, krr-1, gei-6, Y105C5A.10, ubxn-6, str-267, str-154, serp-1.1, jtr-1, gst-10, fbxb-58, eif-3.J, eif-1.A, crml-1, Y77E11A.7, H06H21.37, C46F11.4, tag-30, let-92, ech-2,
col-103, F42G4.5, asp-1, F59C12.4, F15G9.5, C50F7.5, B0250.18, lev-11, elk-2, cgt-1, F54G2.1, pes-10, gei-8, ZK185.1, F54D10.5, rab-18, par-2, kbp-4, bath-9, C09B7.2, dnj-24, F28H1.1, mcrs-1, atp-1, W02F12.4,
lin-31, col-19, R09H10.5, F39D8.3, clec-50, cdk-12, C05G5.7, vha-1, sqv-3, col-166, mxl-3, F09C8.2, tre-1, rae-1, mrpl-45, fbxa-152, dad-1, cit-1.2, cit-1.1, bed-2, Y119D3B.12, nas-19, unc-78, pqn-78, Y34D9A.8,
tbx-2, jun-1, C16D2.1, C04A2.15, vang-1, mrpl-37, lin-38, far-1, abhd-3.2, xbp-1, vha-9, scav-1, ztf-29, Y55F3BR.6, Y61B8B.3, H18N23.2, twk-13, slcf-1, sao-1, rund-1, rpl-12, ndk-1, madf-9, lin-54, erm-1,
eef-1A.2, algn-13, ZK1053.2, R10D12.13, R04F11.5, R04F11.2, F36G3.3, cert-1, F14F3.5, uba-5, clec-53, C07A9.13, mek-1, rpl-3, col-3, col-117, R148.3, lbp-9, idh-1, dyn-1, aqp-2, T18D3.6, R02D5.9, R02D5.4, F46A8.8,
F46A8.7, rgs-8.2, rgs-8.1, lin-40, arle-14, abi-1, Y51H7C.13, Y51H7C.1, B0336.13, srx-115, sams-1, nfi-1, gfat-1, K11H3.3, F56A4.3, F55A11.6, F41H10.3, F28H6.4, C06H5.6, spat-3, dpy-3, eef-1B.1, aco-2, ZK1010.10, W05H7.1,
ppm-2, gck-1, nsph-3.1, acdh-7, atp-2, F33E2.4, C34E10.12, C34E10.10, clec-264, ndua-1, F31D4.5, C06A5.12, vrp-1, col-62, bar-1, Y54G2A.28, F13H8.1, ztf-17, sftb-1, rbm-26, hyls-1, hpo-9, atfs-1, Y69H2.7, Y53C10A.6,
Y49A3A.4, R10E4.1, K09E9.1, F46H5.7, B0336.12, vps-60, Y45G12C.4, F56A4.5, F52E10.4, F41E6.15, zip-11, Y76B12C.6, hsp-6, crp-1, Y32F6B.9, C53C11.4, C50F4.6, C37H5.5, zwl-1, dot-1.1, spcs-2, mrg-1, hat-1, col-171, M03C11.3,
gpa-17, Y47D3B.12, Y43F8B.2, hlh-30, his-66, his-65, his-58, his-57, his-47, ets-4, unc-24, tni-1, slc-30A9, rps-19, pcyt-1, hsr-9, dpm-1, act-4, eelo-2, Y39A3B.8, T04B8.1, ZC262.7, cyp-31A2, F25B5.3, ser-1,
ifc-2, col-183, pha-4, ire-1, col-36, col-140, T28B8.1, nspg-9, bath-40, fog-3, vps-33.2, tres-1, spe-38, snx-17, sftd-3, rict-1, nrd-1, npl-4.2, npl-4.1, nhr-25, lmtr-3, impt-1, gfm-1, fbxc-44, eif-3.L,
eaf-1, dnj-8, atp-5, Y52B11A.3, T11G6.5, K05F1.6, ndub-3, sec-62, C16A11.2, vha-3, vha-11, rbm-39, atg-3, Y38F2AL.12, nspg-14, tba-2, bath-25, Y37F4.6, C47B2.2, his-54, his-53, his-52, his-51, his-22, his-21,
his-20, his-19, unc-115, pry-1, ttr-31, del-5, cri-3, crh-1, clpf-1, Y105E8A.28, T04D3.5, mtss-1, mig-22, tag-275, sqt-2, mekk-3, col-144, col-10, enee-1, smk-1, fip-4, tcer-1, tag-342, shk-1, cnb-1,
ZK287.1, ZK1127.5, Y52B11A.20, F55C10.5, C09E7.7, ndx-1, gln-3, mec-8, lsy-13, gtsf-1, unc-84, trip-4, cpr-6, ceh-37, Y53F4B.14, M01E5.4, syd-2, nspc-4, his-18, his-17, frpr-13, ulp-4, hpk-1, rpl-15, ragc-1,
nra-3, dpyd-1, col-44, Y39B6A.43, Y24F12A.1, T10B5.7, K11H12.1, F42A6.6, unc-52, fkh-7, Y22D7AL.9, tpp-2, tbg-1, sumv-2, spn-4, spe-39, rpl-6, rpac-19, rbbp-5, lin-23, lec-3, ints-8, cox-6B, nduc-2, Y71H2AM.20,
Y61A9LA.10, T06D10.3, R07E4.5, R07E4.3, M01E5.3, F54D11.4, F45F2.10, C25F6.6, snf-11, nhx-2, fbxa-170, eif-2beta, dnj-13, col-105, abu-7, abu-6, K08H2.10, F54D5.9, scly-1, ubc-9, pccb-1, nspa-5, nspa-4, his-60, his-59,
R11A5.6, F44E7.5, F29B9.7, F29B9.5, C09G1.4, ntl-11, aak-2, F43E2.6, C37C3.9, C37C3.2, C37C3.18, micu-1, col-9, col-119, Y67H2A.2, R03D7.15, gob-1, C09G9.1, arrd-24, B0379.6, ubr-4, tps-1, ssb-1, srbc-84, srbc-82,
snx-1, rtfo-1, pinn-1, perm-2, pals-24, pals-23, igcm-4, cogc-2, cdt-1, asp-13, aly-3, ZC404.1, Y38E10A.1, T12G3.4, T12G3.2, K09G1.1, F59E12.6, F59E12.15, mcm-3AP, F20D12.12, C29F9.12, nhr-78, heh-1, R148.7, gst-20,
cblc-1, ZK546.2, ZK546.19, tebp-2, nkcc-1, ZK632.11, ZK632.10, sma-9, fipr-17, dpf-3, Y48A6B.3, T27A8.7, ztf-2, wip-1, larp-1, aakb-2, Y47D3A.14, Y102A11A.9, spat-2, rmd-1, mct-2, mct-1, lfe-2, hyl-2, fshr-1,
arx-7, Y66D12A.8, mecr-2, Y43C5B.2, W03G1.5, T27E4.7, C52B11.5, C34D4.2, C12D12.1, C04E6.8, vhp-1, str-79, snx-13, snr-1, ska-3, rps-12, oac-56, lron-10, hrpk-1, hpr-9, dpy-7, atg-18, asp-2, phkb-1, T03F1.6,
D2030.2, mnk-1, enu-3.6, str-256, C34D10.5, ccr-4, atg-9, abcf-2, ZC518.8, T27E9.2, gtnt-43, unc-37, selt-1.1, nhr-31, cyn-16, nsph-4.2, nsph-4.1, Y38F2AR.12, W07E11.1, T06C12.14, F26E4.7, C04F12.12, C03A3.2, rsr-2, rab-7
